Set: PMC2821954 F2
Species: Homo sapiens
Database: Enrichr library PFOCR Pathways 2023
Study: PMC2821954
Set type: genes read from a pathway figure of a published paper
Resource: https://pfocr.wikipathways.org/

Genes (9):
ADRA1A, EGFR, IFIT3, IFIT3B, JAK1, REST, RGS3, STAT2, TGFA
